Organism: Homo sapiens
Source: Harmonizome dataset GO Biological Process Annotations 2015
Set type: biological process

Genes (1573):
UMODL1, MMP2, MAVS, CNP, ADCY5, CRIPAK, PDCD7, CHRNA4, PAX2, KMT2D, SFRP4, ADCY8, ZNF703, UCN3, HCN2, GNG12, MDM2, LEP, MAPK15, CA9, GLP1R, MLXIPL, MAP4K3, ELANE, RNLS,
F2R, WNT5A, AQP3, NDUFA13, MYD88, DNAJB1, DIAPH1, GLI3, TLR1, PKLR, UBE2J2, ERN1, SESN2, MME, PELP1, OPRD1, ST3GAL6, LIAS, ZFAND6, BRINP3, WNT7A, ATP1A3, NPFF, RGS9, TGFB1,
CHAC1, SELENOS, FECH, TMEM100, SCGB1A1, WNT1, WNT8B, LIFR, DLX5, NOG, ABR, FER, SEC61A1, MCM2, TICAM1, FZD4, COL2A1, WNT9B, IMPDH2, DRD5, PPP2R2A, PRKD2, PLOD3, HRH1, RFTN1,
PSPH, MTOR, HDAC6, MYOCD, NEUROD1, PCSK9, MMP14, NR2F2, PRKACA, TYMS, UBE2B, DHFR, LHCGR, MAPK9, SIRT2, WNT6, TFF1, NPTX1, STUB1, SOX5, DERL1, TJP2, RORC, P2RX4, SRC,
POR, VN1R5, TP73, ITGB1BP1, UCN, CRYAB, OCSTAMP, ADCY4, GJD3, IQGAP3, ADCY1, HSPH1, IL1RN, UCN2, EIF2B5, HSP90B1, NPFFR2, SUPT5H, PRKAR2B, TNFRSF1A, NFKBIA, IL18, STAR, GCKR, PPP3CB,
PRKACG, F12, HSF1, BMP2, RARG, ENG, IL12RB2, NANOG, CALCR, PTK2B, CCNA2, PLAT, IFNLR1, GSS, SSTR5, ALB, PEA15, TMEM129, ARG1, CXCL13, FAS, ACER2, MB, PRKDC, KLF4,
ZC3H12A, HEY1, RARA, WNT7B, ERCC1, NR1H3, DNMT1, STRN3, UGT3A2, XCL1, XRCC3, DKK1, ASH2L, GART, ANK2, IDH1, S100A7, SLC1A2, AACS, TPH2, WNT2, HGF, ILDR2, PTGIS, GAS1,
CYBA, EIF2B2, ACSL3, ALDH1A2, JUN, AQP4, KCNE1, RETN, PLA2G5, TESC, FLT1, FGFR4, PDE3A, PTCH1, TRPC3, POLB, GRIN1, NR3C1, SLC27A1, NLRP1, TMEM145, SNCA, PTGDR, LRP6, IL15,
SOX6, CARM1, INPPL1, BTG2, SLC25A36, CXCL1, SERPINF2, IL22, CALR, ABL1, TGFB3, IDI1, PRKAR1B, CD24, FLT3, SSTR3, DSG1, GNG7, CRHR1, GALP, NCOA3, IL1B, AXIN2, TACR1, OTUD5,
NFIA, AXL, TGFB2, NR1H4, CDK4, IFITM1, DNMT3B, KCNQ1, RHOQ, IFNA7, HSPA2, ALAD, IFNW1, ATP5MC2, CSK, SMYD3, BRINP2, CIDEA, MED1, SARM1, HDAC4, SCAMP3, ZNF366, RORA, SRD5A2,
ZEB1, CEBPB, SETX, TSPO, ABCC4, COL4A2, GLRX2, MAOB, CDKN1A, DHH, SLC38A9, QRFPR, BCAR1, UQCRC1, IRF1, TMBIM6, PTH, GPX1, CTSG, CITED4, TRAF6, SLC6A4, LPIN1, CAT, GATA5,
COL16A1, UGT2B11, TLR2, GNAI1, MRC1, GNG2, CPT1A, CASP8, TNFSF4, LITAF, GDF2, CFL1, RAPGEF1, SNAI2, CYP27B1, P2RY11, MYB, GCG, CDKN1B, HMGCL, RAB31, TXN2, MAGI2, RRAGC, ACTC1,
ITGB1, GATA6, LTA, EGR2, RAB13, ALOX12, HTR3A, MSX1, GNB3, CACTIN, HRH3, MAPK1, SLC22A7, UQCRFS1, HTRA2, IL13, NEDD8, SLC22A6, GCK, GCLC, NLRC3, CARD9, STEAP2, UGT1A6, IL6ST,
MGMT, HCN3, NKX2-2, CXCL12, DDC, MAPK3, RAB12, ELK1, CRHR2, PPP2R1A, APLP1, CRH, MT2A, PPP1R9B, CITED2, ABL2, ASXL1, SOCS2, PPARD, BCKDHB, AICDA, NTRK3, OR51E2, SHPK, DDOST,
XAF1, HSPA1L, VEGFA, CD86, ATP6V0E1, KLF3, RNF14, CER1, DPYSL2, IFIT2, UBR2, PON1, GCNT1, MEIS2, MAP2, ADH7, LCN2, FFAR3, HCN1, IGF2, IFIT1, SCX, LMO2, GPR22, TFF3,
SP100, NFKBIL1, PTGER4, IL18BP, HTR5A, PTGER3, EPB41L5, LY6D, LY96, PLA2G1B, CUX2, KRAS, CD83, NOS2, EGFR, GOT1, GPLD1, SLC8A3, AQP8, PPARG, SLC2A5, CPB2, PTPRN, YWHAG, GHRL,
ITIH4, UGT2B17, IFNK, CDKN2B, FFAR2, DDIAS, OSMR, IL1R1, TNFRSF11B, GDAP2, OGG1, CDKN2D, HOXA2, JKAMP, MAPKAPK3, TMEM161A, APOC3, HDAC2, TAC1, PPARA, PRKAR2A, PMAIP1, APOE, CD44, WT1,
SLC26A3, MAP2K5, ARNT2, GAL, DCSTAMP, EGR4, AIF1, SLC6A1, PRKCB, RRAGA, GPAM, RALB, GCGR, GBP2, GNAO1, ADD1, RPL13A, CALB1, INHBB, PARP1, MAFA, SREBF1, TRIM24, IRAK1, HLCS,
ASCL1, SLC34A2, SPHK1, GNG10, STT3B, DNAJB4, CYP11B1, COL1A1, NTRK2, UGT1A10, DNAJB5, KDR, BECN1, PAX8, TNFSF10, HPRT1, ACVR2A, SLC6A3, FLT4, SREBF2, AK2, IFNA8, PDGFC, IGBP1, DDIT3,
FMO1, TLR3, GRIK5, TNFRSF21, CAV1, PHB1, CREM, CYP2E1, LONP1, PANX1, VAMP2, MAS1, TGFBR2, CPEB1, CPEB3, HTR1B, MAX, CD14, ACVR1, GAREM1, STK16, ACADS, APEX1, RAP1B, YY1,
GRIN2A, CHEK1, SESN3, PTGES, PRKACB, CTSV, HYAL1, COL6A1, HCRTR1, TBXA2R, CAPN2, RYR1, MT1X, TLR6, IRAK3, RAB10, ADSS2, CSF2RA, FOXF1, G6PD, PDGFA, HDAC5, SMAD5, TRIM32, SMAD6,
TRDMT1, GNG3, EPHX1, CMPK2, HMOX1, HYAL3, PTEN, DAGLA, DCPS, PFKFB2, GABRB3, CCL2, ADCY7, UCP3, AKR1C1, AKAP9, CSF3, GBP6, ARHGEF2, CXCL2, NLRP3, IFNAR2, OGA, BID, BAK1,
GPR55, ARSA, KIT, PDE1B, FEZ1, PAX9, IGFBP7, HADHA, ANXA1, HRG, SIGLEC15, KLF2, DLL4, TCF7L2, CASP9, HSPA5, AQP2, GRIN3A, ADCY2, GPR83, CRP, SIRT1, PPP2CA, UBXN4, SIN3A,
APOBEC1, EN1, IL12A, BTK, DHX36, HCK, UGT1A3, ESR1, SLC7A11, TIMP3, PPARGC1B, CXCL6, SFTPC, SMAD9, IFNA4, IDO1, GNPAT, PAX4, RAE1, SLIT3, SST, MTA1, PDE2A, DCN, GGH,
ABCG1, TUBA1B, BCL10, UGT1A8, NLRP12, EP300, SOX4, MSR1, ADCYAP1R1, ZPR1, HEYL, AKR1C3, TLR9, MPO, SIDT2, TPR, LRP8, CASP1, IFNA21, DPYSL3, GFI1, IGFBP5, MX1, HCAR1, FAF2,
PDK4, CRHBP, IL17A, CXCR4, SNW1, BLM, ASAH1, DNMT3A, WNT3A, LAMTOR5, FFAR1, ACSL6, FGF8, RBBP5, PTK7, IQGAP1, TNC, AXIN1, ATXN3L, CLEC3B, GCM2, WFDC1, CA3, TRH, DAG1,
SLC29A1, AKIRIN2, SKIL, STMN2, GNG13, FBN1, RBP4, CCL11, UGT2A3, IFNA17, SLC30A8, HERPUD2, DRD1, ACOD1, MMS19, KCNJ10, CDK1, TRIML2, AFF3, PHOX2B, DNAAF2, NR4A1, MAP2K7, TAF2, TOR1B,
APOA1, YTHDC2, FZD7, CALCOCO2, FOXO1, IFNA10, KLF11, XBP1, RPTOR, CHRNB2, TNFAIP3, SERPINH1, WWOX, BHMT, MTHFR, GATA4, IRAK2, CD68, ALOX15, CX3CR1, RAMP3, TCF3, NCF2, ANXA5, GLUL,
SOCS1, GJA1, TIE1, GH1, SMAD1, STAT5A, CCR5, PALM3, SH3BP4, BSG, BCR, HSPD1, MAPKAPK2, ACSL1, TCF7, EDNRB, OGT, LIMS1, CNR2, NOS1, ZNF16, KLHL20, PDX1, FGR, CYP1A2,
CCN2, OSBPL7, LUM, AGRP, ADAMTS12, HSD11B2, RIPK2, CYP1B1, DAPK1, GAS6, GSK3B, LAMTOR2, EEF1A1, PPP5C, PTK6, REL, KYNU, TP53INP1, WNT9A, OXTR, HNF4A, KCNJ8, UBE2W, SDF4, ASNS,
MBP, IREB2, EHD4, TRPV1, PDE4B, RAPGEF3, RET, CASQ2, WNT8A, MAP2K6, ADIPOQ, ADH5, NOX4, KCNMA1, AKR1C4, GABRB2, IL12RB1, RPS6KA3, GSTP1, SMPD1, ROBO2, DRD4, KAT2B, SPIDR, GPX3,
ZNF236, LHX1, CPS1, IL10RA, SOD1, TRIB3, CYP1A1, TGFBR3, UGT3A1, FOS, SMPD4, SYNCRIP, NDUFS4, MEST, TRIM25, ADA, CNR1, AVP, IRF8, CD38, SLC10A3, F7, GDAP1, FABP3, FBXO32,
VGF, NTRK1, IFITM2, COL1A2, FHL2, MMP15, EPM2AIP1, RFTN2, EHD1, IL3RA, CHUK, DRD3, BMP4, DAPK3, STAT1, PTGS2, SDC2, GOT2, GNAT3, TREX1, ATRX, TNFRSF11A, GNRHR, SPON2, TEK,
CNGA3, NPC1, TNFRSF1B, GPD1, SNCG, PRKCI, SLC34A1, SSTR4, ACTA1, S100A9, WNT10A, IFIT3, INSR, SELPLG, CHI3L1, JAK3, HSPB1, FBXO6, NFKBIB, CSF2, ARSB, DNAJA1, CCNG1, INHBA, FOSL1,
TIMP4, KCNJ11, STAT5B, HCN4, SERPINA7, PHC1, MGARP, ERP44, TRIM56, ADAM10, AANAT, TLE5, RPS6KB1, BIRC2, UROS, E2F1, RELB, AQP9, SELE, PMVK, SCAP, RACK1, HAS2, CYP11A1, GNG5,
S100A14, NCOA1, ADRA2A, MGST2, EGR1, PGGT1B, RUNX1, HNF1B, TH, IFNA14, ISG15, CTSS, OPRM1, OSR1, AKR1C2, ENPP1, WNT5B, GJB6, MYLK3, UBD, SSH1, UMOD, GAPDH, PAK1, SOST,
BDH1, ITGA2, CIITA, CALCRL, TRAF7, NPNT, ATF1, PLK5, CXCL9, BRINP1, SFRP1, FOXP1, COL6A2, LRRK2, ADRA1B, HSP90AB1, RUVBL2, CD27, RAMP2, SLC22A8, PDCD5, TNF, PSAP, IGFBP2, DGKD,
TAT, IPO5, ICAM1, P2RX2, WNT3, MLC1, CALCA, APOB, MAPK7, BLK, ADH6, MX2, PTGER2, HSD17B2, PLA2G4F, CSF2RB, ABAT, CDC73, NFKB1, FYN, AARS1, UGT1A1, ENDOG, NR0B2, PAQR8,
CRY1, IL10, DUSP10, GIPR, GABRB1, GRIK4, DDX1, GATM, OVCA2, THBD, MSX2, GSK3A, SLC9A1, PLSCR4, EPHA3, EDN1, ALPL, IL24, TNIP2, AGXT, ABCA2, CYC1, DHODH, VN1R4, SLC3A2,
IL4, SMAD7, IFNA16, NKX2-1, CTSB, WNT10B, ANXA7, CD58, ADRA1A, PAF1, EPO, IL4R, ACSL4, CCL7, CDH1, HERPUD1, KLF9, PRLH, UPRT, PPP1R1B, EIF2AK2, S100B, CYP26B1, HOXA1, HHEX,
NR4A2, BST2, SDC1, UGT2B28, DRD2, APOM, RAB8A, PFKL, BCL2L1, TMF1, MYOG, PDE4D, HYAL2, DBH, LRP5, NQO1, CYP26A1, ACVRL1, C5AR1, PPP3CA, AOC1, CCND1, LTK, LGALS1, CTNNB1,
SELL, URI1, NPPA, CCKAR, NGF, LBP, AGL, RAPGEF2, GSTM2, NEURL1, PITX2, ENSA, PYCARD, GPR173, DGKQ, RIGI, CTSH, IRF5, SLC11A1, GABRA1, BRAF, AVPR1A, VN1R2, RYR2, TWIST1,
PNPT1, SORT1, DAB2IP, HLA-DPA1, IBSP, S100A8, JUP, PIK3R1, JUNB, GATA3, ADNP2, KIDINS220, LCN8, NOCT, AMH, PDGFB, BRCA1, PDGFRB, RUNX2, IFNG, MFN2, MT1G, YBX3, AREG, CTR9,
HNMT, PTPRU, PRKAA1, PSMB2, XRCC5, CRIP1, DUOX1, EDNRA, CEBPE, FOSB, RPS6KA2, PCNA, MANF, MICB, HSPA6, ABCC2, EIF2B4, SYP, MEF2C, FOXA2, C2CD5, JUND, ADCY6, NR4A3, TBX1,
ATP1A1, MTAP, ADAM9, STC2, ITPR2, HPN, HSPA4, FZD5, SLC5A5, GBP5, IL12B, PRKCE, ADAR, LAMTOR4, UGT2B15, CXCL16, PFKFB1, RRAGB, LAMTOR3, SRR, PIAS3, IFNE, PACRG, GABRG2, ATP2B4,
HAS1, IFNA5, IGF2R, S100P, USF1, RXRA, UGT1A9, COMT, HIF1A, DUSP1, DTYMK, GNB1, CREB1, NEFL, RAB8B, GHSR, GAS2L1, CTSL, HSPB3, PCK2, ATXN3, TXNIP, ADM, B2M, CAD,
CCDC62, PRKCG, DDX21, OXT, UBE2L3, MUL1, NKX3-1, SOD2, RERG, CLU, BDNF, BCHE, ME1, IRS1, ANG, SELP, CXCL5, FKBP1A, TLR4, MAPK14, CASP3, GCH1, CGAS, ADCY3, HADH,
NPFFR1, ACAT1, CPN1, CORO1A, GPIHBP1, PPARGC1A, ADAMTS13, GNB2, SOX30, PID1, WNT4, CXCL10, PTGDS, GLI2, SLIT2, MCM7, KLF1, LILRB1, PDXP, DMTN, KLF5, RPL3, CASQ1, SLC6A12, DSG2,
NRP1, SCARB1, TREM2, IFITM3, CDO1, P2RY1, ATP1A2, GIP, MMP3, HOMER1, AGTR2, GLP2R, KRT13, HAX1, SOX9, TIPARP, RHBDD1, LONP2, SSC5D, STAT3, CACNA1H, CCL19, GHRHR, GFPT1, NAMPT,
SIK2, REN, POU3F2, ETS1, KCNK4, EREG, CITED1, STRA8, CCL3, HSPE1, NNMT, IHH, NR1D1, SLC11A2, RFC3, EPHA2, DENND4C, CCR7, EPRS1, AQP1, STC1, CA2, CFTR, CMA1, KAT5,
GYS2, PER1, RAD51, APOA5, UTS2, BCL2, GPER1, MSTN, CPEB2, CYP24A1, ATP4B, ADCYAP1, QDPR, NRF1, KLF15, SSTR1, SLC8A1, SOX2, CPOX, TNMD, MC4R, ITGA6, ANGPT2, EIF2B3, CTSC,
GRIN2B, LEF1, UGT2B10, CTNNA1, RIPK1, LCK, DSTYK, SRF, TRAFD1, TMEM102, CD180, DEFB1, SLC25A33, CYP17A1, WBP2, HDAC9, BTRC, TIMP1, FOXA1, PLN, CD40, COL5A2, CDC34, AMPD1, GPR180,
GPX4, SSTR2, GNG11, GPRC6A, EDEM2, HSPA8, H2AZ1, NOD2, GSTM3, CERS1, INPP5K, PLSCR1, MMP19, BAG4, PIK3R2, DGAT2, DCC, OXCT1, CLK2, CXCL8, BAD, DAB2, ADAMTS7, SERPINE1, UGT2B7,
INSIG2, LOX, UBR1, ACAP2, PDE3B, TIMP2, TBX21, PDGFD, UGT2B4, FASN, DUOX2, CAMP, PCK1, RBMX, TAF9, CYP7A1, FKBP1B, SLC16A1, PTGFR, CCL5, NPPC, LYN, NFE2L2, TRIB1, RELA,
IL23R, PRKAR1A, EIF4EBP1, JAG1, PML, AVPR2, EDEM3, UGT8, HNRNPA0, CSF1R, PFN1, PLCG2, ALDOC, IRS2, MAP2K1, NDOR1, CD36, CAPN10, PLCG1, PRKD1, EIF2B1, ASS1, WNT11, AKT2, ACVR1C,
RYR3, DUSP6, PF4, PIK3C3, VN1R1, PRKN, SERPINA1, PDPK1, GATA1, SNRPN, CYP11B2, SYK, BCAS3, PF4V1, RMI1, DDX41, SERPINB9, NFIL3, AVPR1B, OTC, TACR3, IL6, GNG4, TFAP4, SLC2A4,
ALDH3A1, DHCR24, REST, KEAP1, P2RX3, THBS4, PDK3, ANKRD1, STXBP3, PGF, MALT1, NFKB2, GSN, SLC18A2, HMGB2, IRF3, FGL1, PPBP, MGST1, TNIP3, SLC26A6, TJP1, PPAT, CDK9, ADAM17,
COL4A1, LOXL1, GHR, FASLG, SPARC, PELI1, SGMS1, HMGCR, GBA1, BMP6, CLDN4, FOSL2, HTR6, COL3A1, TMED10, VIL1, SQLE, SERPINF1, DNAJB2, HSP90AA1, CCL20, BMP7, KRT19, GNAL, CEBPA,
TIRAP, RRAGD, ABCA1, HMGCS1, PAQR7, ISL1, TSHB, ADCY9, MYO5A, TGFBR1, FOXC2, APOA2, NKX6-1, EGR3, NSMF, P2RX1, UGT1A4, APRT, TRIM63, PAX6, HID1, CA4, NCOA4, NCOA2, CIB1,
IGF1R, STK11, MAP2K4, PTGER1, ACTR3, KLF10, ACR, ITGA3, TUB, MAPK8, RAB35, PLSCR3, EMD, THBS1, AKT1, ACACB, DNAJC4, AKAP6, CXCL11, MTUS1, LAMTOR1, HSPA4L, HOXB13, PLIN2, WDTC1,
ACVR2B, NCOA6, CREBRF, CCL21, IKBKB, UGT1A5, YES1, PARK7, CPEB4, BGLAP, GNB4, FGB, HSPB2, CRIPTO, KCNK1, MSI1, ZNF35, IFNB1, PRDX3, CACYBP, MCL1, HSPB7, RXRG, VCAM1, ACSBG1,
RAP1A, MYC, GNG8, TBC1D7, DYNAP, SPP1, MYDGF, TK1, TBC1D4, HCRTR2, IFNA6, MICALL1, VPS4B, UCP2, PRKCA, FFAR4, KMT2E, NOTCH1, PDGFRA, FGF10, CXCL3, P2RX7, BDKRB1, GNRH1, JAK2,
TRIM16, CCNB1, SORBS1, SMAD4, TWF2, GJB2, IL6R, SMO, SMAD2, MDK, RXRB, AIM2, NUB1, TSC1, ACP5, SATB2, UGT1A7, FZD10, PTGIR, MYOD1, STING1, TLR5, NPR2

Gene set: response to organic substance
Any process that results in a change in state or activity of a cell or an organism (in terms of movement, secretion, enzyme production, gene expression, etc.) as a result of an organic substance stimulus. (Gene Ontology, GO_0010033)
Link: http://amigo.geneontology.org/amigo/term/GO:0010033
